Organism: Homo sapiens
Source: Enrichr library ARCHS4 Kinases Coexp
Set type: genes whose expression correlates most with the named gene across public RNA-seq samples
Resource: http://amp.pharm.mssm.edu/archs4

Genes (299):
TANC1, HECTD1, RP5-1174J21.2, ARHGEF12, PTPN21, TARM1, FNBP1L, CCDC50, AFAP1, CCSER1, CPNE9, GOLGB1, GSTA1, AFDN, ARHGEF28, MTMR11, APOBEC4, MANEA, CSH1, RAB6A, ENTPD5, SLMAP, GOLM1, EPS8, NCOA6,
TCAF1, DIS3, PSG6, DIP2B, CCDC6, TRIM2, GFM2, IBTK, RAB2A, CHPT1, AP002381.2, MYT1, ASAP2, TOMM20P2, PSG8, ACTR2, FUT2BP, LGR4, CAND1, PGM5, ACAP2, DENND1B, TANC2, MME, DOCK9,
DSTN, ZDHHC9, SH3D19, CTNND1, MIER3, KIAA1549, FEM1B, OBI1, MTDH, CDK19, CLCN3, ABCD3, GNG12, PSG7, EHF, MAP1B, STAU1, RALGAPB, SPIN1, CPEB2, KIF3A, SLC22A23, ZNF664, SLAIN2, BMI1,
PUM2, NGRN, UNCX, ZKSCAN1, C5orf24, CTNNA1, ABHD2, ZFP91, NCKAP1, RP11-874G11.1, FOLH1, NCOA2, RASA1, CDKN1C, AFF4, PTTG1IP, SLC38A1, AP2B1, POLR3B, KCTD3, PTPRG, MBOAT2, CARNMT1, FAM117B, PSG11,
TMEM245, RGMB, RBBP9, GLRA3, KIR2DL3, TM9SF3, SACS, CEP170, AMACR, PANK3, ITPRID2, LPP, TBX3, MED13, PAPPA, FZD6, SASH1, MTMR4, BPNT2, LMAN1, STEAP2, RSBN1, ZNF827, BTF3L4, C6orf89,
SETD7, KHDRBS3, CATSPERT, ABCA5, RTL8B, KIF13A, PPFIA2, ZMYND11, LMBRD2, SUCO, RP11-325E5.4, ARHGAP35, EXOC5, WDFY1, ATP8A1, KPNA4, GOLGA4, ALDH3A2, FCRL6, TJP1, SVEP1, CSRNP3, DST, SNTB2, RFX7,
ACOX1, EPHX1, CMAS, EYS, EXOC6B, ERBB3, TRAK1, SORBS2, GCLC, SLC35F5, GIN1, SOX3, NXF2B, PTTG3P, SMIM14, ARHGAP21, ADAM12, UNC13B, ARHGAP5, CSH2, INSYN2A, NEDD4L, USP34, CAPRIN1, SECISBP2L,
CMPK1, ATP8B1, PRRC1, TEAD1, RAB14, CELA1, KIAA1671, NREP, PHF14, TNKS, ZFAND5, SUN3, COBLL1, OTUD7B, PALS1, LRRC1, NUDT18, ETV1, ZNF709, VPS13D, LPGAT1, NIPAL2, CAMSAP2, MATK, ATF1P1,
TAB3, SAMD5, CCDC74BP1, SH3BP4, NADK2, GSK3B, FAT1, ARL5A, ZNF24, PBRM1, SCARB2, KIF5B, CASK, KLF5, DENND4C, PSG3, CALD1, WDFY3, NR1D2, SORD, RP11-203L2.3, SGCB, EHBP1, RAD23B, TOP1,
ANKIB1, FCHO2, HYCC2, SPTBN1, PCDHB3, BRAF, GDF11, GAN, FAM120A, ARHGAP32, RELCH, TTC3, NELFE, MIB1, KIDINS220, RORA, DYNC1H1, C1orf115, ROBO3, ROCK2, AC240274.1, RP11-710M11.1, NFIX, B3GALNT1, STK39,
MYO6, BLTP1, GALNT1, CANX, ZDHHC20, KLHL8, TAOK1, NEO1, TNPO1, GRHL2, RP11-188I24.1, EIF5A2P1, CTTNBP2NL, KCTD10, WASL, KMT5B, MAPK8, FOXA1, DLG5, ATRN, RPL29P23, PTPRK, PIK3R3, ONECUT2, ZNF704,
AIDA, TMEM106B, DNMBP, CFAP97, DYNC1LI2, SGMS2, USF3, MAOA, USP54, MTUS1, LRPPRC, CYP19A1, AMOTL1, PIAS2, BMPR2, UHMK1, ATL3, AADACL2, STAG1, IKBKB, ERBIN, MKLN1, RPL23AP95, IPMK

Set: ICK human kinase ARCHS4 coexpression
